alpha-methylacyl-CoA racemase deficiency
Homo sapiens, Alliance of Genome Resources disease annotations

A peroxisomal disease that is characterized by retinitis pigmentosa resulting in progressive visual failure, learning difficulties, a peripheral neuropathy, and hypogonadism and that has material basis in homozygous mutation in the AMACR gene on chromosome 5p13.2-q11.1.

Identifier: DOID:0060602
Synonyms: AMACRD; AMACR Deficiency
Parent terms: is a lipid metabolism disorder; is a nervous system disease; is a peroxisomal disease
Evidence codes: IAGP association of genotype and phenotype; IEA electronic annotation

Associated genes (1):
- AMACR (alpha-methylacyl-CoA racemase): implicated via orthology, IEA based on Amacr (Mmu) | implicated, IAGP
